canonical wnt signaling pathway involved in heart development
Homo sapiens, Harmonizome dataset GO Biological Process Annotations

The series of molecular signals initiated by binding of a Wnt protein to a frizzled family receptor on the surface of the target cell, followed by propagation of the signal via beta-catenin, and ending with a change in transcription of target genes that contributes to the progression of the heart over time. In this pathway, the activated receptor signals via downstream effectors that result in the inhibition of beta-catenin phosphorylation, thereby preventing degradation of beta-catenin. Stabilized beta-catenin can then accumulate and travel to the nucleus to trigger changes in transcription of target genes. (Gene Ontology, GO_0061316)

Link: http://amigo.geneontology.org/amigo/term/GO:0061316
Set type: biological process
Association: gene-biological process associations from curated gene annotations
Measurement: association by literature curation

Genes (4):
CTNNB1 LRP6 WNT3A WNT8A
